Organism: Homo sapiens
Source: Gene Ontology annotations
Aspect: molecular function
Evidence codes: IBA biological aspect of ancestor; IDA direct assay; IEA electronic annotation

Genes annotated directly (1):
- TYW5 (tRNA-yW synthesizing protein 5): enables, IDA PMID:20739293; IDA PMID:20972222; IEA; IBA

GO term: tRNA(Phe) (7-(3-amino-3-carboxypropyl)wyosine37-C2)-hydroxylase activity
Catalysis of the reaction: 2-oxoglutarate + O2 + 7-[(3S)-(3-amino-3-carboxypropyl)]-wyosine37 in tRNAPhe = succinate + carbon dioxide + 7-(2-hydroxy-3-amino-3-carboxypropyl)-wyosine37 in tRNAPhe.
Identifier: GO:0102524
Synonyms: tRNAPhe (7-(3-amino-3-carboxypropyl)wyosine37-C2)-hydroxylase activity
Parent terms: is a 2-oxoglutarate-dependent dioxygenase activity; is a catalytic activity, acting on a tRNA
